Set: pak6
Species: Homo sapiens
Database: Harmonizome dataset GeneRIF Biological Term Annotations
Description: p21 protein (Cdc42/Rac)-activated kinase 6. This gene encodes a member of a family of p21-stimulated serine/threonine protein kinases, which contain an amino-terminal Cdc42/Rac interactive binding (CRIB) domain and a carboxyl-terminal kinase domain. These kinases function in a number of cellular processes, including cytoskeleton rearrangement, apoptosis, and the mitogen-activated protein (MAP) kinase signaling pathway. The protein encoded by this gene interacts with androgen receptor (AR) and translocates to the nucleus, where it is involved in transcriptional regulation. Changes in expression of this gene have been linked to prostate cancer. Alternative splicing results in multiple transcript variants. [provided by RefSeq, Mar 2013] (NCBI Entrez Gene Database, 56924)
Set type: biological term
Association: gene-biological term associations from literature-supported statements describing functions of genes
Measurement: association by literature curation

Genes (11):
AR, IQGAP1, LNX1, MAP2K6, MAPK14, MDM2, MMP9, PAK1, PAK6, PARD6A, RHOV
